Organism: Mus musculus
Source: miEAA, miRTarBase mature

microRNAs (8):
mmu-miR-10a-5p, mmu-miR-10b-5p, mmu-miR-3104-5p, mmu-miR-339-5p, mmu-miR-363-5p, mmu-miR-706, mmu-miR-709, mmu-miR-876-5p

microRNA set: Fam219b
